# negative regulation of pyruvate decarboxylation to acetyl-CoA

Organism: Sus scrofa
Source: Gene Ontology annotations
Aspect: biological process
Evidence codes: IEA electronic annotation

Any process that stops, prevents or reduces the frequency, rate or extent of the chemical reactions and pathways resulting in the formation of acetyl-CoA from pyruvate. In most organisms, this pathway links glycolysis to the TCA cycle, by a series of three reactions carried out by a multisubunit complex called the 'pyruvate dehydrogenase complex', even though pyruvate dehydrogenase activity describes only one of those reactions.

Genes annotated directly (2):
- PGK1 (phosphoglycerate kinase 1): involved in, IEA
- SIRT4 (sirtuin 4): involved in, IEA

Identifier: GO:0160218
Synonyms: negative regulation of acetyl-CoA biosynthetic process from pyruvate
Parent terms: is a regulation of pyruvate decarboxylation to acetyl-CoA; is a negative regulation of acetyl-CoA biosynthesis
Regulates: negatively regulates pyruvate decarboxylation to acetyl-CoA
